Gene list: abnormal renal glomerular capsule morphology
Species: Mus musculus (genes given as human orthologs)
Database: Harmonizome dataset MPO Gene-Phenotype Associations
Description: any structural anomaly of the expanded beginning of a nephron that contains the glomerulus (Mammalian Phenotype Ontology, MP_0002828)
Link: http://www.informatics.jax.org/searches/Phat.cgi?id=MP:0002828
Set type: phenotype
Association: gene-phenotype associations from phenotyping studies of knockout mice
Measurement: association by various assays depending on phenotype

Genes (81):
- PTGIS (prostaglandin I2 synthase)
- LAMB2 (laminin subunit beta 2)
- LEP (leptin)
- FBLN1 (fibulin 1)
- COL18A1 (collagen type XVIII alpha 1 chain)
- ACE (angiotensin I converting enzyme)
- CD55 (CD55 molecule (Cromer blood group))
- MYH9 (myosin heavy chain 9)
- SCTR (secretin receptor)
- NOTCH2 (notch receptor 2)
- FAM20C (FAM20C golgi associated secretory pathway kinase)
- C1GALT1 (core 1 synthase, glycoprotein-N-acetylgalactosamine 3-beta-galactosyltransferase 1)
- ITGA1 (integrin subunit alpha 1)
- MXI1 (MAX interactor 1, dimerization protein)
- NOS3 (nitric oxide synthase 3)
- SYK (spleen associated tyrosine kinase)
- PODXL (podocalyxin like)
- TNS1 (tensin 1)
- BMP7 (bone morphogenetic protein 7)
- PDGFRB (platelet derived growth factor receptor beta)
- LMX1B (LIM homeobox transcription factor 1 beta)
- PKD2 (polycystin 2, transient receptor potential cation channel)
- BCL2 (BCL2 apoptosis regulator)
- NAGLU (N-acetyl-alpha-glucosaminidase)
- FRAS1 (Fraser extracellular matrix complex subunit 1)
- TAL1 (TAL bHLH transcription factor 1, erythroid differentiation factor)
- PEX13 (peroxisomal biogenesis factor 13)
- RET (ret proto-oncogene)
- CRIM1 (cysteine rich transmembrane BMP regulator 1)
- WT1 (WT1 transcription factor)
- GSTK1 (glutathione S-transferase kappa 1)
- CD151 (CD151 molecule (Raph blood group))
- CPB2 (carboxypeptidase B2)
- ACTN4 (actinin alpha 4)
- GRM1 (glutamate metabotropic receptor 1)
- INPP5E (inositol polyphosphate-5-phosphatase E)
- BICC1 (BicC family RNA binding protein 1)
- NPHS1 (NPHS1 adhesion molecule, nephrin)
- FAT1 (FAT atypical cadherin 1)
- WWTR1 (WW domain containing transcription regulator 1)
- CCR2 (C-C motif chemokine receptor 2)
- PDSS2 (decaprenyl diphosphate synthase subunit 2)
- MAS1 (MAS1 proto-oncogene, G protein-coupled receptor)
- BDKRB2 (bradykinin receptor B2)
- COL4A3 (collagen type IV alpha 3 chain)
- TCF21 (transcription factor 21)
- CCNI (cyclin I)
- GOLM1 (golgi membrane protein 1)
- NPHS2 (NPHS2 stomatin family member, podocin)
- UMOD (uromodulin)
- COL4A5 (collagen type IV alpha 5 chain)
- APRT (adenine phosphoribosyltransferase)
- PKHD1 (PKHD1 ciliary IPT domain containing fibrocystin/polyductin)
- DDR1 (discoidin domain receptor tyrosine kinase 1)
- GLIS2 (GLIS family zinc finger 2)
- GDNF (glial cell derived neurotrophic factor)
- PTPRO (protein tyrosine phosphatase receptor type O)
- PPT1 (palmitoyl-protein thioesterase 1)
- ITGA3 (integrin subunit alpha 3)
- MPV17 (mitochondrial inner membrane protein MPV17)
- UOX (urate oxidase (pseudogene))
- RRM2B (ribonucleotide reductase regulatory TP53 inducible subunit M2B)
- NPHP3 (nephrocystin 3)
- RASGRP1 (RAS guanyl releasing protein 1)
- FAS (Fas cell surface death receptor)
- AMPD2 (adenosine monophosphate deaminase 2)
- FOXC2 (forkhead box C2)
- PIK3C2A (phosphatidylinositol-4-phosphate 3-kinase catalytic subunit type 2 alpha)
- MKS1 (MKS transition zone complex subunit 1)
- CD2AP (CD2 associated protein)
- GLIS3 (GLIS family zinc finger 3)
- MAFB (MAF bZIP transcription factor B)
- DCN (decorin)
- LAMA5 (laminin subunit alpha 5)
- ARHGDIA (Rho GDP dissociation inhibitor alpha)
- HPRT1 (hypoxanthine phosphoribosyltransferase 1)
- MYO1E (myosin IE)
- INVS (inversin)
- ADIPOQ (adiponectin, C1Q and collagen domain containing)
- LAMC1 (laminin subunit gamma 1)
- GNE (glucosamine (UDP-N-acetyl)-2-epimerase/N-acetylmannosamine kinase)
